Organism: Homo sapiens
Source: Harmonizome dataset Achilles Cell Line Gene Essentiality Profiles
Set type: cell line
Association: gene-cell line associations by sensitivity of cell line to gene knockdown
Measurement: relative cell proliferation

Increased fitness (353):
LEO1, GPR119, STIL, RNPS1, MS4A6A, EML2, RASGRP2, DICER1, ZNF124, SLC25A4, ALDH8A1, BRIP1, PSEN1, ZNF347, BRD2, SLCO1B1, BMP8A, HNRNPH1, IFNA5, STAT5A, IDH2, ZNF525, LPP, DEGS1, MXI1,
PLPP2, FGD1, DMAC2L, PARP14, DGCR2, ALX4, ARHGEF12, SPOCK1, SLC16A14, CAMK1G, GPR15, OR7G2, HPS6, CRNN, GPR160, STRADA, HSD17B1, RAB3A, ACYP1, ROBO3, SPINK6, CLDN8, MPL, ZNF569, PCDHA13,
GALNT13, IRX3, ZP2, MKRN1, LAD1, CPPED1, NUMB, TFB2M, PTER, INPP5F, TFB1M, FMNL1, PLCB2, PRAG1, INTS12, VHLL, ARFGAP3, ENAM, DHX8, ZNF92, GIT2, PLA2G6, PPM1D, PGM1, RYBP,
STK17A, MMP14, GRK5, TMEFF2, TRHR, SSH3, SLC17A7, ANP32B, CLK3, ZHX2, AXL, SLC10A6, NCBP3, ZNF423, KITLG, RPS6KC1, PCDHA10, ZNF680, SAR1B, LIN52, TANK, EGR2, FCGR2B, SULT1A1, ADH6,
AKIP1, GJA1, LMO1, SRPRA, SLC12A2, EXOSC4, IFNA21, SIAE, ORM1, ZNF239, ELAC1, PLA2G7, RET, GALR2, PTGES3, GAK, BTK, GATM, SPNS1, ZNF257, PITPNM1, ZNF398, MFN1, TGFB2, AKAP3,
INHBA, ZNF493, RWDD2A, NECTIN3, ZNF35, SLC9A8, SMPDL3A, SIM2, SLITRK4, ZFP91-CNTF, OR4K17, IL4R, HECTD1, PPP1R3F, ABCB5, IL1RAP, TMPRSS5, HLA-DQA1, KIR2DL4, PLAAT1, ARID4A, IKZF4, OR51F2, ZNF729, ZFAND3,
F2RL1, TRAIP, SLC28A2, WFDC5, STK32C, EIF6, SLK, ZNF860, PRCP, ATP5F1D, ZNF665, FBXW2, PPIH, CBLB, GCM1, CAMK4, AK1, SEMA3D, PRICKLE1, UBE2D2, VAMP7, SPATA8, SDR16C5, RNF39, HOXC5,
IFNA14, RAB28, EXO1, PCDHAC1, PPM1A, MXD4, MAGI1, PARP8, GK5, ZNF236, SP7, EDA, SRY, PRDM1, CHRNA1, ARID1A, CYP1A2, PAWR, SRCAP, BRD1, COX7A1, LPAR2, USP9X, CDH6, BAAT,
ADAMTS10, ZNF845, CHN2, ZNRF2, KCNJ15, CTSA, ABCB9, ETV7, PCDHA2, CLASRP, CES5A, SYT4, TRIM13, RGS17, SOX30, CXCL2, NEK2, LYPLA1, ZC3HC1, ZNF43, CCKBR, PTRH2, GLRX2, PLEKHG1, ZSCAN10,
ST13, DHX36, RANBP9, RABEP1, COG3, FKBP9, BRCC3, KCNA6, RNF212, DNTT, DTX3L, TNFAIP8L2-SCNM1, FCER1A, PCCA, ITGB3BP, RIN2, HS6ST1, FBXL20, MDK, FRAS1, PRKCE, PTPN12, COPS2, DDX4, HRG,
PCDH11Y, ACTR6, CD59, ACTL8, RHOQ, VTI1A, PCDHA6, ZNF329, CHRNB2, KRT75, LMO4, SLC4A9, WFIKKN2, PLPP1, CERS5, CLN8, SPATS2L, UBE2G1, AHCYL2, HS3ST3B1, SARS1, PON1, LALBA, ALG13, TULP4,
PPTC7, PDP1, CEPT1, LGSN, USP32, THRB, FBXO21, AGTR1, TAS2R45, VIM, ST6GALNAC2, GCNT2, IL1RAPL2, GRINA, SMAD9, HNRNPR, RPS6KA4, ENSA, TIRAP, ARPIN-AP3S2, ARHGAP1, MTHFD1L, PKD2, GPA33, MRM3,
MORF4L1, TAS2R5, ACRBP, APOBEC3F, IDH3B, BCL2L2, ARL3, SLC39A1, PSME1, SLC10A1, CPA4, TM9SF3, CASP2, PLXNC1, BMP6, TPK1, ADAMTS16, CHFR, SLC5A3, ZNF208, RAB14, CCL7, BCHE, CDH7, CD81,
ACVRL1, TMED10, KIF16B, FBXO3, GTF2A1L, NAT8, XPOT, ZNF702P, FCGR2C, NECTIN4, LOC93432, TRPM3, TRAT1, APOH, STX19, ZNF230, AK2, INTS3, PPARGC1B, LENG8, GNPTAB, CRMP1, SPTAN1, CALML4, ST3GAL1,
ENPP3, TSLP, EPS15

Decreased fitness (444):
GSK3B SLC39A7 ZNF41 MCHR2 LARS1 TPSD1 IDE TUBB4B MMP24 FASN MYC ATP6V0A1 TSC22D2 SMAD4 NME4 UROD KAT6A PSMC1 PDGFRA ETV6 PAQR4 RNF149 ITGA2B CYP11B2 ACACA
MAP2K3 ZNF800 GSK3A SMU1 RPS18 HPD IQGAP1 DDX31 PRKD3 UBQLNL PIK3C2G LSM2 EXOSC9 NPHP4 RPL6 ACO2 REEP6 ARPC2 OC90 SLC7A5 HSD11B2 CLIP1 TRIM31 ACTN4 KCNE1
P2RX2 FGD5 ZNF688 ZBTB17 LANCL2 LAMB3 DMAP1 CHD5 RAB11FIP5 UBAP1 GPR142 NUDT1 RPGR ARHGEF19 IRS2 OR2T1 FUS GRK7 POLG2 ADORA1 MAX H4C9 PLOD3 FGFR1 NOTCH1
SENP3-EIF4A1 RIOK1 PLAGL2 MS4A7 TSC22D4 SLC6A9 WNK1 PPT2 ABCC13 EIF4A1 CTNNB1 MTHFD1 CHST14 IRGC B3GNT4 CANX CYP2C9 ONECUT2 SYT9 APOM CWC22 RNASET2 COX11 HLA-DRB5 PTGER3
ADGRL2 SPARC CP RING1 WARS1 G3BP1 MTOR CALML3 OR4D11 NDUFB6 DHX29 KRT24 CCNT1 CAPN9 TRIM36 MYB ACSS1 PTBP1 DPP6 ACLY HOXB6 MTA1 NDUFA9 LBX1 CD207
HNRNPA0 POU4F3 EXOC2 IL18 GRB2 TRIM33 BMPR1A NEDD4 SLIT2 SUZ12 LYVE1 CBLIF ATF4 RNF146 CYC1 EIF5B IK TRPM6 COL5A2 TRIR SNRPC HBE1 MBIP SP5 IGF2R
TRIM26 GAPDHS CCL14 COL11A1 GTPBP3 C1RL SULT4A1 CPB1 ESM1 G6PC2 PECR SLC28A3 C8G ABHD2 PPP6C CTSD KLF5 TFAP2E AKAP8 TMPO UNKL FAS YAP1 OR2T12 LAMA3
ERF AFG3L1P MBD1 ADCY2 GALNTL5 ZNF273 RNF152 ADGRE3 ADSS1 EIF4B PPP1R16B GCKR ATP5PD ZNF207 RNF130 H4C13 ATIC DDX18 DYNC1H1 EZH2 PREPL SLC39A13 PAK1IP1 UCN H2AC8
LBP PRSS12 MICAL2 KCNG4 ALG12 CYP2A13 RAB22A PITX3 ARF1 CACNA1I ZNF490 ZC3H13 RPS29 RXFP4 AOC3 NDUFV2 CHAF1A ZNF57 LEFTY1 VARS1 CXCL6 TRRAP SCNN1G NECTIN2 PFN1
ERH P2RY6 LILRP2 MED16 PLCH1 OR7C2 SRP19 CDC7 PLRG1 PEX5 EIF3I CHRNG CNGB3 NPTN VPS13B CCR7 RPGRIP1 IRF2BP1 GPR132 H2AC13 AKR7A2 DUXA S100A6 PTP4A2 ABCC8
RPN1 PSMA8 ACVR1 GRHL2 AQP3 TRIM54 ACCS MFAP1 THOP1 SUPT6H ITGA4 NACA DIP2A ZNF571 FGF21 AGAP5 EFTUD2 BACH2 PTGDS UGT2B4 IL17RC RPL37 ZFYVE16 TAF13 H2AC25
TTF2 GRAP ADSL NDUFS1 VCP TTLL4 KLRA1P ADGRD2 NRBP1 BRI3 POLR2E HECW2 SFPQ ZRANB2 OR2J2 L3MBTL2 MXD3 ARL13B BTF3P11 GATA4 IL3RA MST1R PEX1 FECH SCD
ACTB SLC15A2 RPA2 NDOR1 IREB2 TNFSF13B LRP12 SRSF3 IL17RB KIF5A RANBP2 PLA2G4C BTAF1 MEN1 LHX8 HSPA9 POLR1C RHBDD3 ZNF496 KLK1 TBXT NACA4P UBR5 TLR5 IL1R1
DIO2 LARGE2 TGFB1 SF3A1 CDK9 CAP1 CDO1 AFG3L2 JDP2 ZNF81 MITF PSAT1 PPARG CELA2B TUSC3 TAS2R38 PSMB2 PSMB3 EGFR BRD4 LOC390705 TMLHE RPP25 GEN1 NR2F6
PREX1 SNRPB USP40 JUP CD3G ZNF454 ARHGDIG ISY1-RAB43 IGF1R EXOSC1 DDX47 CAPS2 ADIPOR1 EIF3G ATP5F1A GPR65 KARS1 ATP2B1 PRKG2 EIF3F TARDBP FGF8 NDUFS7 ADAT3 GALNS
ACTR2 PARP12 NUP155 CTCF PTPN11 ZNF788P CD209 OR7E91P ICAM4 RPS11 ENC1 ELL GPX1 KAT14 BPGM NELL1 POLD4 EIF3H FOXD4L5 ERP44 GPSM1 SIN3B GRK2 NUP160 PHF11
GRIN3A ADAMTS18 SIRT4 PPRC1 RPS14 SCAP HNRNPC COX6B1 ZNF576 FNTA ADCK5 MRPL38 PSMA6 C4BPB EIF3E MRPL37 SLC2A1 PIK3CD CX3CL1 BAG2 PFDN1 CENPA KHSRP FOXD4L4 YES1
TRIM41 RPS9 NUP98 RASD2 TLE3 FBXO24 KLRB1 SAMD4B COPZ1 RAB7A MLC1 RAB20 CNGA1 HPGDS MED1 APOBEC3H ABLIM3 KRT73 CPLANE2

Gene set: HT55
